Organism: Drosophila melanogaster
Source: Gene Ontology annotations
Aspect: molecular function
Evidence codes: IBA biological aspect of ancestor; IEA electronic annotation

Genes annotated directly (4):
- CG6428 (uncharacterized protein): enables, IEA; IBA
- CG7860 (uncharacterized protein): enables, IEA; IBA
- Tasp1 (Taspase 1): enables, IEA
- CG8526 (uncharacterized protein): enables, IEA; IBA

GO term: asparaginase activity
Catalysis of the reaction: L-asparagine + H2O = L-aspartate + NH4+.
Identifier: GO:0004067
Parent terms: is a amidase activity
